Organism: Mus musculus
Source: MSigDB 2026.2.Mm, Mammalian Phenotype Ontology

Members (9):
- Cilk1 (ciliogenesis associated kinase 1)
- Crkl (Crk like proto-oncogene, adaptor protein)
- Fgf9 (fibroblast growth factor 9)
- Foxh1 (forkhead box H1)
- Foxi3 (forkhead box I3)
- Gata3 (GATA binding protein 3)
- Ndst1 (N-deacetylase/N-sulfotransferase (heparan glucosaminyl) 1)
- Satb2 (special AT-rich sequence binding protein 2)
- Twsg1 (twisted gastrulation BMP signaling modulator 1)

Gene list: MP_ABNORMAL_MOUTH_SIZE
anomaly in the size of the mouth compared to controls
Exact source: MP:0031503
